# DNA protection

Organism: Macaca mulatta
Source: Gene Ontology annotations
Aspect: biological process
Evidence codes: IBA biological aspect of ancestor; IEA electronic annotation

Any process in which DNA is protected from damage by, for example, oxidative stress.

Genes annotated directly (3):
- DCTPP1 (dCTP pyrophosphatase 1): involved in, IBA; IEA
- NUDT1 (nudix hydrolase 1): involved in, IEA; IBA
- NUDT15 (nudix hydrolase 15): involved in, IEA

Identifier: GO:0042262
Parent terms: is a DNA metabolic process; is a cellular response to stress
